Breast_Fan06_104genes
Homo sapiens, GeneSigDB

Table 1. Cell signaling pathways prominently altered in MCF7-T and MCF7-F

Tissue: Breast
Study organism: Human
Platform: affy_U133Plus2
Source paper: PMID 17178894, Table11

Genes (103):
EPHA7, TNFRSF11B, WNT6, IFNGR1, CISH, IGF2R, PKIA, EFNB2, EGFR, TGFB2, ERBB3, TNFRSF1A, CXCL8, S100A14, PKIG, CTNNB1, ADAM17, S100A13, IL6ST, ANXA11, ANXA6, TNFRSF19, TNFRSF12A, TNFSF10, FGF13,
CXCR4, INHBB, MAML2, S100A11, TOB1, DUSP23, SOCS3, SOCS2, TGFA, ANXA3, IL1A, EPHB3, GAS6, FGFR4, VEGFA, NOTCH2NLA, JAG1, ANGPTL6, TNFRSF10B, ANGPTL4, ID4, IL1RAP, EPHA2, WNT11, ANXA1,
LIFR, ID3, PRKAR2B, BMPR2, EPHB6, ID1, ERBB2, TNFAIP8, CAV2, DUSP5, CXCL12, TOB2, S100A16, TGFBR3, PRKACB, FLT3LG, S100P, TNFSF12-TNFSF13, FGFR2, PRKACA, PSEN1, S100A6, IL1R1, CAV1, IL13RA1,
SOCS6, EPHB2, LRP6, NOTCH2, WNT5A, S100A4, JAG2, FZD7, DUSP6, TNFRSF21, TGFBR2, TNFRSF25, LRP5, TNFAIP2, PKIB, KITLG, ANXA4, EPHA4, ANXA9, OSMR, APH1A, ANXA10, PRKAR2A, TGFB1I1, ID2,
IL17D, IL11RA, DUSP4
